Disease: congenital muscular dystrophy due to integrin alpha-7 deficiency
Species: Drosophila melanogaster
Database: Alliance of Genome Resources disease annotations
Description: A congenital muscular dystrophy characterized by autosomal recessive inheritance that has material basis in compound heterozygous mutation in the ITGA7 gene on chromosome 12q13.
Identifier: DOID:0110639
Synonyms: congenital muscular dystrophy due to ITGA7 deficiency; congenital muscular dystrophy, ITGA7-related; congenital muscular dystrophy with integrin alpha-7 deficiency; congenital muscular dystrophy with ITGA7 deficiency; congenital myopathy due to Integrin Alpha-7 deficiency
Parent terms: is a congenital muscular dystrophy; is a autosomal recessive disease
Evidence codes: IEA electronic annotation

Associated genes (1):
- mew (multiple edematous wings): implicated via orthology, IEA based on ITGA7 (Hsa), Itga7 (Mmu)
